Organism: Homo sapiens
Source: Enrichr library PFOCR Pathways 2023
Set type: genes read from a pathway figure of a published paper
Resource: https://pfocr.wikipathways.org/

Genes (9):
EGF EGFR IL6R MAPK1 MAPK3 PIAS3 SHC1 STAT3 TYK2

Gene set: PMC3782519 F1
Study: PMC3782519
